Gene list: brucella
Species: Homo sapiens
Database: Harmonizome dataset GeneRIF Biological Term Annotations
Set type: biological term
Association: gene-biological term associations from literature-supported statements describing functions of genes
Measurement: association by literature curation

Genes (16):
LYZ, TNF, STAT1, TNFSF11, KLRK1, TLR2, IL6, CREBBP, MMP9, TGFB1, SELE, MICA, SEC24A, EP300, RAB2A, CCL20
